PMC5731705-pone.0189664.s004.xlsx-DN Vs control-GO 0044707
Homo sapiens, Enrichr library Rummagene signatures

Study: PMC5731705
Set type: gene sets mined from supplementary tables of open-access papers
Resource: https://rummagene.com/

Labelled down (265):
ABCA1, ACE, ACTG2, ACVR2A, ACVRL1, ADAMTS5, ADCY3, ADCY7, ADM2, AEBP1, AGRN, AKR1B1, AKR1C1, AKR1C2, AKR1C3, AKR1C4, ALCAM, AMPD3, ANGPT1, ANKH, ANTXR1, APOD, AQP1, ASPM, AURKA,
BDNF, BMP2, BOC, BST2, C3, CBX5, CCL2, CCN2, CCNB1, CCNB2, CENPE, CENPF, CHI3L1, CIT, CLEC3B, CLU, CNTNAP1, COL11A1, COL15A1, COL5A3, COL7A1, COL8A2, COMP, CRIM1, CRISPLD2,
CRLF1, CRYAB, CSF3, CSPG4, CTSK, CTSS, CUL4B, CYBA, CYP1B1, CYP26B1, DDR1, DHCR24, DPP4, DUSP10, DUSP4, DUSP6, DYNLRB1, DYRK1B, E2F1, ECM1, EDN1, EFEMP1, EFNB1, EGR1, EGR2,
EMP1, ENC1, EPAS1, EPS8, ERRFI1, ETV5, F2RL2, FAP, FMOD, FOS, FOXP1, FOXQ1, FST, FZD4, GADD45B, GAS7, GBA1, GBP1, GBP2, GBP3, GDF10, GLIS2, GM2A, GNG2, GNG5,
GNG5B, GPM6B, GPNMB, GRIK2, GSDME, HDAC9, HERC6, HEXIM1, HIC1, HK2, HMOX1, HNMT, HOXB3, HOXB4, HOXB5, HOXB7, HOXB8, HOXC4, HS6ST1, HSPB1, ID1, ID2, ID3, IER2, IFIH1,
IFITM1, IFITM3, IGF2BP3, IGF2R, IGFBP5, IL1B, IL1RN, IL4R, IL7R, ITGA2, ITGA3, ITGA6, KANK1, KAZALD1, KCNK15, KCNK2, KCTD15, KIF14, KIF18A, KIF20B, KIT, KLF2, LAMB3, LDB1, MAFB,
MAGED1, MAPK8IP3, MATN2, MDK, MEIS1, MEOX2, MET, MFAP4, MFAP5, MFGE8, MGST1, MID1, MIF, MKX, MMP12, MMP14, MYL9, MYLIP, NAMPT, NCAM1, NEK2, NES, NEXN, NFIB, NFKBIA,
NINJ1, NNMT, NOTCH3, NPAS1, NRG1, NRN1, NRP2, NTN1, OSR2, OSTM1, OXCT1, OXTR, PCDH18, PCSK9, PDE4B, PDGFD, PDGFRB, PKDCC, PLCG1, PLK2, PLXNA3, PLXNB3, PLXNC1, POLR2G, POU2F2,
PPL, PRDM1, PTN, PTPRN, RAC2, RDH10, RGCC, RHOB, RIGI, ROR1, RPS6KA2, RSAD2, RSPO3, RUNX3, SALL1, SAT1, SATB1, SEMA4B, SEMA5A, SERPINB2, SERPINB7, SERPINF1, SERPING1, SFRP1, SGCG,
SIM2, SLC29A1, SLIT3, SMPD1, SORT1, SOX4, SPOCK1, SPON2, SPRY4, STC2, STMN2, STMN3, STX3, TANC1, TBX18, TBX3, TEAD4, TFPI2, TGM2, THBS4, TIPARP, TLE3, TMEM176B, TNFRSF21, TNXA,
TNXB, TP53INP2, TPP1, TRIB2, TWIST1, TWIST2, TYRO3, UCHL1, UNC5B, UNG, VEGFC, WNT16, WNT5A, ZC3H12A, ZMIZ1
